Factor: MECP2 (methyl-CpG binding protein 2) (part 1 of 3)
Species: Homo sapiens
Database: GTRD 20.06
Method: at least one ChIP-seq meta-cluster of the factor in the promoter, -1000 to +100 bp from the transcription start site

Bound genes (7141):
A2M-AS1, A2ML1, A2MP1, AACS, AARS1, AASDH, ABAT, ABCA13, ABCA17P, ABCA3, ABCC11, ABCC12, ABCC3, ABCC5, ABCC6, ABCC8, ABCE1, ABCG1, ABHD1, ABHD16A, ABI1, ABITRAM, ABLIM1, ABLIM2, ABR,
ABRAXAS2, ABT1, ABTB1, ABTB3, AC002347.1, AC002465.1, AC003070.1, AC003688.2, AC003965.2, AC004466.1, AC004471.1, AC004522.3, AC004584.3, AC004771.3, AC004908.2, AC004920.1, AC005013.1, AC005224.2, AC005229.4, AC005323.1, AC005332.4, AC005391.1, AC005523.1, AC005614.1, AC005618.1,
AC005618.2, AC005695.3, AC005722.4, AC005832.1, AC005954.2, AC006111.2, AC006116.9, AC006296.2, AC006441.3, AC007029.1, AC007100.1, AC007159.1, AC007193.2, AC007336.2, AC007349.1, AC007384.1, AC007563.2, AC007749.1, AC007834.1, AC007953.1, AC008083.3, AC008103.1, AC008115.1, AC008115.4, AC008121.2,
AC008403.3, AC008456.1, AC008525.2, AC008537.2, AC008569.2, AC008735.1, AC008735.2, AC008763.1, AC008940.1, AC009021.2, AC009041.1, AC009055.2, AC009093.2, AC009163.1, AC009242.1, AC009262.1, AC009271.1, AC009487.1, AC009487.3, AC009522.1, AC009558.1, AC009630.3, AC009654.1, AC009686.2, AC009716.1,
AC009720.1, AC009743.1, AC009950.1, AC010145.1, AC010183.1, AC010319.3, AC010319.5, AC010320.4, AC010327.5, AC010463.2, AC010504.1, AC010536.3, AC010547.2, AC010551.1, AC010913.1, AC010969.1, AC011479.2, AC011479.3, AC011495.3, AC011507.1, AC011815.1, AC011897.1, AC012055.2, AC012065.4, AC012313.9,
AC012339.1, AC015712.4, AC015795.1, AC015802.1, AC015878.2, AC016168.1, AC016588.1, AC016737.1, AC016831.1, AC016907.2, AC017053.1, AC018450.2, AC018521.4, AC018553.1, AC018692.3, AC018755.1, AC018755.4, AC018766.1, AC018814.1, AC020634.2, AC020765.2, AC020891.3, AC020908.3, AC020910.5, AC020978.1,
AC021016.3, AC021035.1, AC021506.1, AC021594.1, AC022098.4, AC022144.1, AC022164.1, AC022165.1, AC022447.3, AC022447.5, AC022679.2, AC022726.2, AC022733.2, AC022784.3, AC022784.6, AC022929.1, AC023078.1, AC023310.4, AC023449.2, AC023813.3, AC023824.1, AC024257.5, AC024267.6, AC024361.3, AC024560.1,
AC024610.2, AC025048.1, AC025265.2, AC025277.1, AC025437.3, AC025580.3, AC025946.1, AC025947.1, AC026368.1, AC026369.2, AC026462.4, AC026471.3, AC026495.1, AC026691.1, AC026787.1, AC026991.1, AC027088.1, AC027348.1, AC027449.1, AC027688.2, AC027808.2, AC032019.2, AC034238.3, AC037441.2, AC040174.1,
AC040914.1, AC040934.1, AC046195.2, AC048382.6, AC053503.4, AC053503.5, AC064836.2, AC067930.1, AC067945.2, AC068014.1, AC068189.1, AC068389.1, AC068473.5, AC068594.1, AC068789.1, AC068987.2, AC073263.1, AC073263.2, AC073314.1, AC073316.1, AC073342.2, AC073848.1, AC073957.2, AC074135.2, AC074194.1,
AC078842.2, AC078846.1, AC078852.2, AC078909.1, AC079031.1, AC079070.1, AC079209.2, AC079305.1, AC079305.3, AC079336.1, AC079414.1, AC079610.1, AC079801.1, AC079949.1, AC080013.5, AC083836.1, AC083841.3, AC083864.1, AC084116.2, AC084291.1, AC087045.2, AC087235.2, AC087277.1, AC087393.2, AC087565.2,
AC087623.1, AC087672.1, AC087863.2, AC090115.1, AC090360.1, AC090457.1, AC090527.3, AC090774.2, AC090844.2, AC090952.2, AC091027.2, AC091179.1, AC091489.1, AC091588.1, AC091685.1, AC091730.1, AC092134.1, AC092332.1, AC092376.1, AC092435.1, AC092447.4, AC092535.4, AC092687.3, AC092720.1, AC092810.3,
AC093458.1, AC093503.1, AC093871.1, AC093904.4, AC096543.1, AC096637.1, AC097103.1, AC097724.1, AC098587.1, AC098828.2, AC098868.1, AC099313.1, AC099314.1, AC099329.1, AC099329.2, AC099567.1, AC100778.3, AC100786.2, AC100788.1, AC100793.2, AC103726.1, AC103876.1, AC103952.1, AC103996.3, AC104123.1,
AC104184.1, AC104237.3, AC104316.2, AC104472.1, AC104532.2, AC105105.3, AC105227.1, AC105345.1, AC105393.2, AC106028.2, AC106870.1, AC106900.1, AC108051.1, AC108125.1, AC108462.1, AC108488.1, AC108681.1, AC108727.2, AC109460.4, AC109462.1, AC111182.1, AC113398.2, AC113615.1, AC114401.1, AC114488.3,
AC114501.3, AC114550.2, AC114803.1, AC114912.1, AC115522.1, AC117945.1, AC119868.2, AC120024.1, AC121333.1, AC122134.1, AC124066.1, AC125603.1, AC125613.1, AC127029.2, AC130404.1, AC130456.4, AC131009.2, AC131210.1, AC131649.1, AC133552.5, AC134312.3, AC134682.1, AC134772.1, AC135050.3, AC136285.2,
AC136424.2, AC136628.4, AC137590.1, AC138057.1, AC139099.3, AC145285.3, AC211433.2, AC211476.2, AC233266.2, AC233992.3, AC243829.1, AC244517.4, AC245100.1, AC246680.1, AC254629.1, ACAA1, ACADL, ACADSB, ACAP2, ACAT2, ACBD7, ACE, ACHE, ACKR2, ACKR5,
ACO2, ACO2P1, ACOD1, ACOT11, ACOX3, ACP5, ACSF2, ACSF3, ACSM1, ACSM2A, ACSM2B, ACSM5, ACSS2, ACTC1, ACTL6B, ACTN2, ACTR10, ACYP2, AD000671.3, ADA, ADA2, ADAD1, ADAD2, ADAM12, ADAM21P1,
ADAM24P, ADAM30, ADAM32, ADAM8, ADAMTS10, ADAMTS12, ADAMTS17, ADAMTS18, ADAMTS3, ADAMTS9, ADAMTSL1, ADAMTSL4, ADAP1, ADAP2, ADARB1, ADARB2, ADARB2-AS1, ADCK1, ADCK2, ADCK5, ADCY10, ADCY2, ADCY3, ADCY4, ADCYAP1R1,
ADD3, ADGRD2, ADGRE1, ADGRE2, ADGRE3, ADGRF5, ADGRF5P1, ADGRG5, ADH1C, ADIPOR2, ADNP, ADPGK, ADPRM, ADPRS, ADRA1B, ADRA1D, ADRA2C, ADRB1, ADSS1, AEBP1, AEBP2, AF064860.1, AF067845.4, AF111167.1, AF131215.5,
AF186192.3, AF235103.1, AF240627.1, AFDN, AFMID, AFTPH, AGAP1, AGAP11, AGBL1, AGGF1P9, AGO3, AGO4, AGPAT3, AGPS, AGXT2, AHCYP3, AHRR, AIG1, AIG1P1, AIM2, AJ009632.2, AK4, AK5, AKAP1, AKAP13,
AKAP8, AKAP9, AKIRIN1, AKR1C3, AKR1E2, AKT1, AKT3, AL008638.4, AL020996.1, AL022313.4, AL031123.2, AL031663.3, AL031665.2, AL031674.1, AL031716.1, AL031768.1, AL034374.1, AL034428.1, AL034548.1, AL034550.1, AL035404.2, AL049541.1, AL049569.1, AL049597.2, AL049629.1,
AL049840.5, AL049840.6, AL109914.1, AL110504.1, AL117339.4, AL117378.1, AL118558.3, AL121672.1, AL121761.1, AL121781.1, AL121839.2, AL121928.1, AL121985.1, AL132657.1, AL133167.1, AL133371.1, AL133481.1, AL133499.1, AL135905.1, AL135960.1, AL136131.2, AL136221.1, AL137230.1, AL137802.1, AL138900.1,
AL138957.1, AL139118.1, AL139286.2, AL139384.2, AL158151.2, AL158152.2, AL158817.1, AL158847.1, AL159153.1, AL160006.1, AL160411.1, AL161638.2, AL161669.1, AL161669.3, AL161729.2, AL161734.1, AL161757.5, AL161782.1, AL162574.1, AL162713.1, AL162726.4, AL163974.1, AL352955.1, AL353593.1, AL353604.1,
AL353608.1, AL353615.1, AL353732.1, AL354813.1, AL354893.2, AL355076.2, AL355097.1, AL355376.1, AL355497.2, AL355810.1, AL355834.1, AL355994.3, AL356130.1, AL356309.1, AL356608.1, AL359502.1, AL359636.2, AL359979.1, AL360268.1, AL365181.1, AL365330.1, AL390726.2, AL390726.4, AL390763.1, AL390816.1,
AL390816.2, AL391988.1, AL392046.1, AL392086.1, AL392183.1, AL445183.1, AL445218.1, AL445228.1, AL449043.1, AL449266.1, AL450313.1, AL451007.2, AL451074.5, AL451081.1, AL451085.1, AL512288.1, AL512310.9, AL512770.1, AL513164.1, AL513285.1, AL513324.1, AL513327.1, AL583722.1, AL583804.1, AL589743.4,
AL589923.1, AL591686.1, AL592424.1, AL596087.3, AL596451.1, AL627171.1, AL645939.4, AL683887.1, AL713965.1, AL731568.1, AL732314.6, AL732437.1, ALDH1A1, ALDH1A2, ALDH1L2, ALDH3A1, ALDH3A2, ALDH3B2, ALDOA, ALG12, ALG13, ALG2, ALK, ALKBH2, ALKBH3,
ALLC, ALOX5, ALOXE3, ALS2CL, ALYREF, AMBP, AMBRA1, AMIGO3, AMMECR1, AMN1, AMN1-AS1, AMOT, AMOTL2, AMPD2, AMPH, AMZ1, ANAPC10, ANAPC11, ANAPC2, ANKAR, ANKFN1, ANKLE2, ANKRA2, ANKRD11, ANKRD11-DT,
ANKRD13C, ANKRD17, ANKRD17-DT, ANKRD18B, ANKRD20A11P, ANKRD20A18P, ANKRD29, ANKRD33B, ANKRD34C-AS1, ANKRD37, ANKRD45, ANKRD46, ANKRD6, ANKRD60, ANKS1B, ANKS3, ANKS6, ANO7, ANO9, ANP32BP1, ANTKMT, ANXA11, AOAH, AOPEP, AOX2P,
AP000290.1, AP000347.2, AP000432.1, AP000777.1, AP001007.2, AP001062.1, AP001062.2, AP001062.3, AP001116.1, AP001178.1, AP001180.2, AP001271.1, AP001596.1, AP001893.3, AP002840.1, AP002893.1, AP003100.1, AP003306.1, AP003465.2, AP003471.1, AP003555.2, AP003900.1, AP005121.1, AP005202.2, AP005264.1,
AP005271.1, AP005901.2, AP006545.1, AP006621.1, AP007216.2, AP1B1, AP1G1, AP1G2, AP1M1, AP1S1, AP2A1, AP2A2, AP2B1, AP3D1, AP3S1, AP4M1, AP5Z1, APBB2, APBB3, APCDD1, APCS, API5, APLP1, APOA1, APOH,
APOLTP, APOO, APP, APP-DT, APPL2, APTX, AQP6, AQP8, AQP9, ARAP1, ARF1, ARFGEF3, ARG2, ARHGAP10, ARHGAP12, ARHGAP19, ARHGAP19-SLIT1, ARHGAP20, ARHGAP22, ARHGAP27, ARHGAP28, ARHGAP31-AS1, ARHGAP35, ARHGAP39, ARHGAP40,
ARHGAP42P3, ARHGAP44, ARHGAP45, ARHGAP8, ARHGDIG, ARHGEF1, ARHGEF12, ARHGEF16, ARHGEF17, ARHGEF6, ARHGEF7, ARHGEF7-AS2, ARID1A, ARID1B, ARID2, ARID5B, ARIH1, ARL10, ARL15, ARL2BPP6, ARL4A, ARL5AP3, ARL5C, ARL6IP1, ARL6IP6,
ARL8B, ARLNC1, ARMC5, ARMC9, ARNT2-DT, ARPC3, ARPP21, ARRB1, ARRDC2, ARRDC4, ARSA, ART5, ARVCF, ARX, ASAP1, ASAP3, ASB16-AS1, ASB2, ASCC3, ASCL2, ASH2LP3, ASIC1, ASIC3, ASNS, ASPNAT,
ASPRV1, ASS1, ATAD3A, ATAD3B, ATAT1, ATCAY, ATE1, ATF1, ATF3, ATF5, ATF7IP2, ATG12, ATG16L1, ATG16L2, ATG4B, ATL1, ATL3, ATN1, ATP10B, ATP10D, ATP11A, ATP13A1, ATP13A2, ATP13A4, ATP13A5,
ATP1A1, ATP1A3, ATP1A4, ATP1B2, ATP1B3, ATP2A3, ATP2B3, ATP5F1D, ATP5IF1, ATP5MJ, ATP5MK, ATP5PDP1, ATP6V0D1, ATP6V1B1, ATP6V1H, ATP8B1, ATP8B1-AS1, ATP8B3, ATP9B, ATR, ATRNL1, ATXN1L, ATXN2L, AXIN2, AZGP1,
AZU1, B3GALNT2, B3GALT1-AS1, B3GALT9, B3GAT1, B3GAT2, B3GLCT, B3GNT2, B3GNT5, B3GNT6, B4GALNT3, B4GALNT4, B4GALT7, BAALC, BABAM2, BACH2, BAG6, BAIAP2, BAIAP3, BANCR, BAP1, BARHL1, BATF, BAZ2A, BBOF1,
BBS1, BCAN, BCAR3, BCAS4, BCAT2, BCL10, BCL11A, BCL2L13, BCL7B, BCL7C, BCR, BDKRB1, BDNF-AS, BDP1, BEAN1-AS1, BEND6, BET1, BET1L, BFSP2, BHLHA9, BICRA, BICRA-AS2, BIRC2, BIRC7, BLCAP,
BLNK, BLOC1S6, BLVRA, BLVRB, BMAL1, BMP3, BMP7, BMPR1B, BMS1P3, BNIP3P26, BNIP3P43, BOD1, BOLA1, BOLL, BOP1, BORCS7, BPIFA1, BPIFB3, BPNT2, BPTF, BRAF, BRD1, BRD3OS, BRD7P5, BRD9,
BRF1, BRI3, BRINP1, BRINP2, BRMS1, BTAF1, BTBD1, BTBD19, BTBD6, BTBD7P2, BTBD9, BTN2A3P, BTNL12P, BUD23, BX324167.2, BX539320.1, C10orf53, C10orf88, C10orf90, C11orf21, C12orf42, C12orf42-AS1, C12orf43, C13orf46, C14orf132,
C14orf39, C16orf46, C16orf82, C16orf89, C16orf95, C17orf107, C17orf75, C18orf32, C18orf63, C19orf12, C1D, C1orf159, C1orf167, C1orf21, C1orf21-DT, C1orf220, C1orf35, C1QBP, C1QC, C1QL2, C1QL3, C1QTNF1, C1QTNF12, C1QTNF3, C1QTNF7,
C1QTNF7-AS1, C1S, C2, C20orf204, C22orf31, C2CD4B, C2CD5, C3, C3orf70, C3orf86P, C4orf33, C5orf46, C6orf118, C6orf62, C7orf57, C8G, C8orf33, C8orf34-AS1, C8orf88, C9orf163, C9orf72, C9orf78, CA10, CA5B, CA5BP1,
CA7, CAAP1, CAB39P1, CABIN1, CABLES2, CABP1, CABP4, CABYR, CABYRP1, CACNA1C-IT2, CACNA1G, CACNA1G-AS1, CACNA2D4, CACNB3, CACNG2, CACTIN, CADM1, CADPS, CALB1, CALM1, CALM3, CAMK2B, CAMKMT, CAMLG, CAMP,
CAMTA1, CAMTA2, CAP2P1, CAPN13, CAPN2, CAPN3, CARD14, CARM1, CARNMT1, CARS2, CASP2, CASP3P1, CASP4, CASP9, CAST, CASZ1, CATSPER2, CATSPER2P2, CATSPERD, CATSPERE, CATSPERQ, CBLN3, CBR3, CBR3-AS1, CBX3P10,
CBX5, CBX8, CC2D1B, CCBE1, CCDC106, CCDC107, CCDC110, CCDC12, CCDC13, CCDC13-AS2, CCDC136, CCDC137P1, CCDC140, CCDC141, CCDC142, CCDC144NL, CCDC15, CCDC166, CCDC169, CCDC169-SOHLH2, CCDC172, CCDC174, CCDC180, CCDC186, CCDC191,
CCDC197, CCDC198, CCDC39-AS1, CCDC59, CCDC68, CCDC7, CCDC80, CCDC83, CCDC85A, CCDC85C, CCDC86, CCDC88C, CCDC92B, CCKBR, CCL11, CCL16, CCL22, CCL23, CCL28, CCL3-AS1, CCL4, CCM2, CCN1, CCN6, CCNA2,
CCND1, CCNH, CCNI2, CCNK, CCNL1, CCNL2, CCNY, CCNYL2, CCR6, CCR8, CCR9, CCT4, CCT5P2, CCT6A, CD163, CD180, CD247, CD276, CD33, CD37, CD3D, CD3G, CD47, CD53, CD6,
CD7, CD72, CD79A, CD81, CD82, CD82-AS1, CDADC1, CDC37, CDC37L1, CDC37L1-DT, CDC40, CDC42, CDC42BPA, CDC42BPB, CDC73, CDCA7, CDH1, CDH13, CDH13-AS2, CDH2, CDH20, CDH23, CDH24, CDH4-AS1, CDH5,
CDHR3, CDIP1, CDK11B, CDK18, CDK3, CDK4, CDK5RAP1, CDKN2AIP, CDKN2C, CDNF, CDON, CDONP1, CDS1, CDSN, CDYL, CDYL2, CEACAM21, CEACAM7, CEACAMP7, CECR2, CEDORA, CELF2, CELF3, CELF4, CELF5,
CELF6, CELSR1, CELSR3, CEMIP2, CENPB, CENPE, CENPK, CENPQ, CENPV, CENPW, CEP112, CEP164, CEP170B, CEP250, CEP295NL, CEP70, CEP76, CEP78, CEP83, CEP83-DT, CEP85, CES5A, CETN2, CFAP119, CFAP263,
CFAP300, CFAP410, CFAP46, CFAP52, CFAP58, CFAP61, CFAP65, CFAP68, CFAP97D1, CFD, CFL1, CGB7, CHAC1, CHAD, CHD1, CHD1L, CHD9, CHDH, CHGB, CHI3L2, CHIAP2, CHIC2, CHID1, CHIT1, CHKA,
CHL1-AS1, CHLSN, CHMP1A, CHMP1B, CHMP6, CHN2, CHODL, CHP1, CHPF, CHPT1, CHRNA3, CHRNA4, CHRNA5, CHRNE, CHSY1, CIAO1, CIAO3, CIAPIN1, CIBAR1-DT, CIBAR2, CIDECP1, CIITA, CILP2, CIMIP2B, CIR1P1,
CIROZ, CISD3, CIT, CITED1, CIZ1, CKAP2LP1, CKMT2-AS1, CLASP2, CLASRP, CLBA1, CLCC1, CLCN3, CLCN7, CLDN18, CLDN34, CLDN5, CLEC12A-AS1, CLEC1A, CLEC20A, CLEC2A, CLEC3A, CLEC4E, CLIC5, CLIP1, CLK1,
CLK4, CLMN, CLN5, CLN6, CLNK, CLOCK, CLPSL1, CLPTM1L, CLSTN2-AS1, CLSTN3, CLTB, CLUHP5, CLVS1, CMBL, CMKLR1, CMTM3, CMTR1, CNDP1, CNDP2, CNGB1, CNIH2, CNKSR1, CNKSR2, CNN3, CNNM1,
CNOT6, CNOT7, CNOT8, CNPY1, CNPY4, CNTN2, CNTN4, CNTN5, CNTNAP2, CNTNAP4, COA4, COCH, COG2, COL16A1, COL18A1-AS2, COL1A1, COL20A1, COL22A1, COL25A1, COL4A1, COL4A2, COL4A2-AS1, COL5A1, COL6A1, COL6A3,
COL6A4P1, COL8A1, COL9A1, COLGALT1, COMMD1, COMP, COMT, COPS7B, COPS8, COPS8-DT, COQ10A, COQ7, COQ7-DT, COQ8A, COQ9, CORO7, COTL1, COX16P1, COX5A, COX6B2, COXFA4, CPA5, CPAP, CPE, CPEB1,
CPEB2, CPEB2-DT, CPLX2, CPM, CPN1, CPNE4, CPNE7, CPNE9, CPQ, CPSF1, CPT1C, CPZ, CR936218.2, CRACD, CRACDL, CRACR2A, CRACR2B, CREB1, CREB3L3, CREB5, CREBBP, CREBZF, CRELD1, CRELD2, CREM,
CRH, CRIP3, CRISPLD2, CRK, CROCCP2, CROT, CRX, CRYAB, CRYGN, CRYM, CRYZL2P, CSF1, CSGALNACT1, CSHL1, CSMD1, CSNK1D, CSNK1G2, CSPG5, CSRNP2, CSRP1, CSRP3, CST9, CTAGE12P, CTAGE13P, CTAGE16P,
CTBP1, CTBP1-DT, CTBS, CTCF, CTDNEP1, CTDP1, CTDP1-DT, CTDSP1, CTF2P, CTLA4, CTNNA2, CTNND2, CTPS1, CTSH, CTU2, CU104787.1, CUL1, CUL4A, CUX1, CUX2, CWC25, CX3CR1, CXCL12, CXCL16, CXCL3,
CXCL5, CXCR2, CYB561, CYB5A, CYB5D2, CYBA, CYCS, CYCSP23, CYFIP1, CYFIP2, CYLD, CYP11B1, CYP26A1, CYP2A7, CYP2AB1P, CYP2E1, CYP2G1P, CYP2G2P, CYP2J2, CYP2R1, CYP2W1, CYP46A1, CYP4A43P, CYP4B1, CYP4F22,
CYP4F8, CYP4V2, CYP4Z2P, CYRIA, CYSTM1, CYTH1, CYTH3, CYTIP, D21S2088E, DAB1, DAB1-AS1, DAB2IP, DACT1, DAG1, DAGLA, DAGLB, DAO, DAP, DAPK1, DAPL1, DAZL, DBF4, DBIL5P, DBT, DCDC1,
DCHS2, DCLK1, DCLRE1C, DCP1A, DCTN1, DCUN1D2, DCUN1D5, DDERMMAL, DDIT4L, DDR1, DDX11L17, DDX18, DDX18P2, DDX19A, DDX19A-DT, DDX25, DDX3X, DDX51, DDX55, DDX55P1, DDX59-AS1, DEAF1, DEFA1B, DEFA5, DEFB104A,
DEFB122, DEFB123, DEFB129, DEFB130A, DEFB130D, DEFB131A, DEFB131B, DEFB4B, DEFT1P, DEGS1, DENND1C, DENND2A, DENND2B, DENND3, DENND4B, DEPDC1B, DEPTOR, DGAT1, DGCR8, DGKG, DGKH, DGKI, DGKZ, DGLUCY, DGUOK,
DHCR7, DHDDS, DHH, DHH-AS1, DHODH, DHRS1, DHRS12, DHRS7, DHRS7B, DHTKD1, DHX15, DHX30, DHX32, DHX34, DHX36, DHX37, DHX38, DHX40, DIABLO, DIAPH3, DIO2, DIO2-AS1, DIP2C-AS1, DIP2C-AS2, DIPK1C,
DISP2, DISP3, DIXDC1, DKFZP434A062, DLC1, DLG2, DLGAP1, DLGAP2, DLGAP3, DLGAP4-AS1, DLX4, DMBT1L1, DMP1-AS1, DMRT1, DMRTC2, DMWD, DNAAF1, DNAAF5, DNAH1, DNAH17, DNAH2, DNAH3, DNAH5, DNAH9, DNAI1,
DNAI4, DNAJB12, DNAJB14, DNAJB6P1, DNAJC11, DNAJC19, DNAJC19P4, DNAJC2, DNAJC24, DNASE1, DNASE1L2, DNHD1, DNM1, DNM1L, DNM2, DNMBP, DNMT1, DNTTIP1, DNTTIP2, DOC2A, DOC2B, DOCK1, DOCK2, DOCK3, DOCK6,
DOCK7, DOCK7-DT, DOCK8, DOK4, DOLPP1, DOT1L, DPEP1, DPF1, DPH3, DPH6, DPH6-DT, DPP10, DPP6, DPP9-AS1, DPRX, DPY19L2P4, DPY19L4, DPYS, DPYSL3, DPYSL4, DRC11, DRC4, DRC5, DRC8, DRD1,
DRD2, DSC3, DSCAM-AS1, DSCAM-IT1, DSP, DSP-AS1, DST, DSTYK, DTD1, DTNB, DTWD1, DTWD2, DTYMK, DUS1L, DUS2, DUS3L, DUSP1, DUSP2, DUSP22, DUSP3, DUSP8, DUX4, DUX4L16, DUX4L17, DUX4L18,
DVL1, DXO, DYNC1H1, DYNC1LI2, DYNC1LI2-DT, DYNLL1, DYNLT2, DYRK4, E4F1, EBAG9, EBF1, ECD, ECHDC1, ECHDC2, ECI1, EDC3, EDC4, EDF1, EDN2, EEF2, EEPD1, EFCAB13, EFCC1, EFHD1, EFL1,
EFNB1, EGFR, EGLN3, EGR2, EHBP1-AS1, EHHADH, EHMT1, EHMT2, EI24, EID3, EIF1, EIF2A, EIF2B1, EIF2S3, EIF3B, EIF3G, EIF3J, EIF3J-DT, EIF3LP1, EIF4A1P6, EIF4ENIF1, EIF4H, EIPR1, ELAC2, ELAVL1,
ELAVL2, ELAVL3, ELAVL4, ELL2, ELMO1, ELMO1-AS1, ELMO2, ELMO2P1, ELMOD1, ELMOD3, ELOA2, ELOA3D, ELOCP22, ELOVL2, ELOVL2-AS1, ELOVL4, ELOVL5, ELP1, ELP5, EMC1-AS1, EMC10, EMC3, EMD, EML1, ENAH,
ENC1, ENDOV, ENGASE, ENOX1, ENPP2, ENPP6, ENPP7, ENPP7P7, ENSG00000004866, ENSG00000093100, ENSG00000105793, ENSG00000111850, ENSG00000112541, ENSG00000118976, ENSG00000120341, ENSG00000122043, ENSG00000122872, ENSG00000125385, ENSG00000130201, ENSG00000136315, ENSG00000137843, ENSG00000142539, ENSG00000145075, ENSG00000157021, ENSG00000159239,
ENSG00000163602, ENSG00000164053, ENSG00000164616, ENSG00000167774, ENSG00000168630, ENSG00000169253, ENSG00000170919, ENSG00000172148, ENSG00000172974, ENSG00000173366, ENSG00000174680, ENSG00000175170, ENSG00000176243, ENSG00000176289, ENSG00000176923, ENSG00000178882, ENSG00000179342, ENSG00000180105, ENSG00000180150, ENSG00000180385, ENSG00000180389, ENSG00000180867, ENSG00000181135, ENSG00000181222, ENSG00000182814,
ENSG00000182921, ENSG00000184188, ENSG00000184220, ENSG00000184523, ENSG00000185607, ENSG00000186047, ENSG00000186232, ENSG00000186369, ENSG00000188002, ENSG00000188185, ENSG00000188828, ENSG00000196295, ENSG00000197099, ENSG00000197214, ENSG00000197912, ENSG00000197943, ENSG00000198948, ENSG00000199523, ENSG00000200243, ENSG00000200475, ENSG00000201395, ENSG00000203321, ENSG00000203709, ENSG00000204121, ENSG00000205100,
ENSG00000205176, ENSG00000205433, ENSG00000205488, ENSG00000205622, ENSG00000206702, ENSG00000211678, ENSG00000211829, ENSG00000212717, ENSG00000212743, ENSG00000212769, ENSG00000212789, ENSG00000213045, ENSG00000213050, ENSG00000213078, ENSG00000213080, ENSG00000213091, ENSG00000213128, ENSG00000213133, ENSG00000213149, ENSG00000213150, ENSG00000213189, ENSG00000213204, ENSG00000213205, ENSG00000213209, ENSG00000213236,
ENSG00000213328, ENSG00000213370, ENSG00000213438, ENSG00000213452, ENSG00000213601, ENSG00000213606, ENSG00000213650, ENSG00000213667, ENSG00000213711, ENSG00000213790, ENSG00000213881, ENSG00000213962, ENSG00000214003, ENSG00000214027, ENSG00000214041, ENSG00000214141, ENSG00000214265, ENSG00000214273, ENSG00000214298, ENSG00000214321, ENSG00000214322, ENSG00000214460, ENSG00000214578, ENSG00000214584, ENSG00000215002,
ENSG00000215094, ENSG00000215117, ENSG00000215165, ENSG00000215184, ENSG00000215349, ENSG00000215369, ENSG00000215398, ENSG00000215440, ENSG00000215478, ENSG00000215483, ENSG00000215586, ENSG00000215812, ENSG00000215838, ENSG00000215873, ENSG00000215909, ENSG00000216307, ENSG00000216439, ENSG00000217085, ENSG00000217314, ENSG00000217447, ENSG00000217801, ENSG00000217805, ENSG00000218617, ENSG00000219149, ENSG00000219222,
ENSG00000219273, ENSG00000219280, ENSG00000219368, ENSG00000219491, ENSG00000219928, ENSG00000220347, ENSG00000220483, ENSG00000220949, ENSG00000222343, ENSG00000222397, ENSG00000222439, ENSG00000222744, ENSG00000223436, ENSG00000223455, ENSG00000223473, ENSG00000223498, ENSG00000223508, ENSG00000223519, ENSG00000223539, ENSG00000223635, ENSG00000223653, ENSG00000223688, ENSG00000223725, ENSG00000223993, ENSG00000224032,
ENSG00000224039, ENSG00000224063, ENSG00000224078, ENSG00000224086, ENSG00000224092, ENSG00000224104, ENSG00000224144, ENSG00000224172, ENSG00000224309, ENSG00000224334, ENSG00000224410, ENSG00000224484, ENSG00000224637, ENSG00000224653, ENSG00000224669, ENSG00000224689, ENSG00000224713, ENSG00000224795, ENSG00000224806, ENSG00000224807, ENSG00000224861, ENSG00000224886, ENSG00000224888, ENSG00000224897, ENSG00000224948,
ENSG00000225022, ENSG00000225053, ENSG00000225069, ENSG00000225080, ENSG00000225122, ENSG00000225170, ENSG00000225205, ENSG00000225216, ENSG00000225221, ENSG00000225253, ENSG00000225358, ENSG00000225402, ENSG00000225478, ENSG00000225506, ENSG00000225510, ENSG00000225511, ENSG00000225585, ENSG00000225652, ENSG00000225693, ENSG00000225741, ENSG00000225797, ENSG00000225806, ENSG00000225807, ENSG00000225851, ENSG00000225857,
ENSG00000225879, ENSG00000225905, ENSG00000225938, ENSG00000226028, ENSG00000226036, ENSG00000226040, ENSG00000226046, ENSG00000226133, ENSG00000226229, ENSG00000226301, ENSG00000226356, ENSG00000226420, ENSG00000226435, ENSG00000226472, ENSG00000226553, ENSG00000226670, ENSG00000226701, ENSG00000226747, ENSG00000226810, ENSG00000226822, ENSG00000226864, ENSG00000226912, ENSG00000226954, ENSG00000226999, ENSG00000227002,
ENSG00000227018, ENSG00000227028, ENSG00000227080, ENSG00000227135, ENSG00000227236, ENSG00000227243, ENSG00000227248, ENSG00000227262, ENSG00000227313, ENSG00000227352, ENSG00000227495, ENSG00000227513, ENSG00000227537, ENSG00000227709, ENSG00000227713, ENSG00000227747, ENSG00000227755, ENSG00000227766, ENSG00000227776, ENSG00000227893, ENSG00000227953, ENSG00000228132, ENSG00000228248, ENSG00000228252, ENSG00000228259,
ENSG00000228293, ENSG00000228312, ENSG00000228327, ENSG00000228430, ENSG00000228445, ENSG00000228480, ENSG00000228525, ENSG00000228585, ENSG00000228624, ENSG00000228703, ENSG00000228755, ENSG00000228776, ENSG00000228801, ENSG00000228952, ENSG00000228959, ENSG00000228963, ENSG00000229020, ENSG00000229037, ENSG00000229161, ENSG00000229182, ENSG00000229211, ENSG00000229288, ENSG00000229338, ENSG00000229349, ENSG00000229360,
ENSG00000229367, ENSG00000229435, ENSG00000229457, ENSG00000229462, ENSG00000229546, ENSG00000229590, ENSG00000229598, ENSG00000229658, ENSG00000229766, ENSG00000229792, ENSG00000229840, ENSG00000229900, ENSG00000229931, ENSG00000229975, ENSG00000230026, ENSG00000230056, ENSG00000230204, ENSG00000230244, ENSG00000230306, ENSG00000230339, ENSG00000230450, ENSG00000230477, ENSG00000230485, ENSG00000230525, ENSG00000230630,
ENSG00000230647, ENSG00000230658, ENSG00000230695, ENSG00000230821, ENSG00000230849, ENSG00000230865, ENSG00000230953, ENSG00000231032, ENSG00000231071, ENSG00000231072, ENSG00000231095, ENSG00000231139, ENSG00000231147, ENSG00000231170, ENSG00000231232, ENSG00000231261, ENSG00000231331, ENSG00000231334, ENSG00000231362, ENSG00000231404, ENSG00000231434, ENSG00000231565, ENSG00000231648, ENSG00000231675, ENSG00000231700,
ENSG00000231711, ENSG00000231764, ENSG00000231840, ENSG00000231906, ENSG00000231909, ENSG00000231916, ENSG00000231926, ENSG00000231933, ENSG00000232057, ENSG00000232104, ENSG00000232167, ENSG00000232220, ENSG00000232354, ENSG00000232389, ENSG00000232412, ENSG00000232487, ENSG00000232528, ENSG00000232622, ENSG00000232668, ENSG00000232702, ENSG00000232742, ENSG00000232791, ENSG00000232903, ENSG00000232925, ENSG00000232979,
ENSG00000233098, ENSG00000233105, ENSG00000233213, ENSG00000233268, ENSG00000233402, ENSG00000233435, ENSG00000233440, ENSG00000233455, ENSG00000233524, ENSG00000233531, ENSG00000233541, ENSG00000233588, ENSG00000233594, ENSG00000233825, ENSG00000233928, ENSG00000233966, ENSG00000234008, ENSG00000234107, ENSG00000234120, ENSG00000234122, ENSG00000234233, ENSG00000234262, ENSG00000234267, ENSG00000234297, ENSG00000234337,
ENSG00000234367, ENSG00000234382, ENSG00000234500, ENSG00000234509, ENSG00000234515, ENSG00000234522, ENSG00000234565, ENSG00000234568, ENSG00000234644, ENSG00000234664, ENSG00000234685, ENSG00000234688, ENSG00000234695, ENSG00000234761, ENSG00000234782, ENSG00000234814, ENSG00000234922, ENSG00000235008, ENSG00000235010, ENSG00000235042, ENSG00000235051, ENSG00000235072, ENSG00000235081, ENSG00000235084, ENSG00000235090,
ENSG00000235101, ENSG00000235121, ENSG00000235129, ENSG00000235147, ENSG00000235189, ENSG00000235201, ENSG00000235361, ENSG00000235363, ENSG00000235366, ENSG00000235410, ENSG00000235534, ENSG00000235563, ENSG00000235647, ENSG00000235663, ENSG00000235665, ENSG00000235785, ENSG00000235790, ENSG00000235829, ENSG00000235993, ENSG00000235994, ENSG00000236086, ENSG00000236090, ENSG00000236107, ENSG00000236141, ENSG00000236255,
ENSG00000236277, ENSG00000236323, ENSG00000236333, ENSG00000236343, ENSG00000236349, ENSG00000236380, ENSG00000236445, ENSG00000236476, ENSG00000236540, ENSG00000236596, ENSG00000236762, ENSG00000236763, ENSG00000236790, ENSG00000236848, ENSG00000236857, ENSG00000236998, ENSG00000237000, ENSG00000237001, ENSG00000237008, ENSG00000237118, ENSG00000237140, ENSG00000237193, ENSG00000237264, ENSG00000237298, ENSG00000237301
